# beta-N-acetylglucosaminidase activity

Organism: Mus musculus
Source: Gene Ontology annotations
Aspect: molecular function
Evidence codes: IEA electronic annotation; ISO sequence orthology

Catalysis of the hydrolysis of terminal non-reducing N-acetyl-D-glucosamine residues in N-acetyl-beta-D-glucosaminides.

Genes annotated directly (2):
- Oga (O-GlcNAcase): enables, ISO
- Hexb (hexosaminidase B): enables, ISO; IEA

Identifier: GO:0016231
Parent terms: is a beta-N-acetylhexosaminidase activity
